# hirsutism

Organism: Homo sapiens
Source: Harmonizome dataset HPO Gene-Disease Associations
Set type: phenotype
Association: gene-phenotype associations by mapping disease genes to disease phenotypes
Measurement: association by data aggregation

Abnormally increased hair growth referring to a male pattern of body hair (androgenic hair). (Human Phenotype Ontology, HP_0001007)

Genes (67):
- ERCC6 (ERCC excision repair 6, chromatin remodeling factor)
- WDPCP (WD repeat containing planar cell polarity effector)
- BBS4 (Bardet-Biedl syndrome 4)
- CAV1 (caveolin 1)
- SGSH (N-sulfoglucosamine sulfohydrolase)
- LMNA (lamin A/C)
- MKS1 (MKS transition zone complex subunit 1)
- GLI3 (GLI family zinc finger 3)
- PRKACA (protein kinase cAMP-activated catalytic subunit alpha)
- GATA1 (GATA binding protein 1)
- MAP3K1 (mitogen-activated protein kinase kinase kinase 1)
- IDUA (alpha-L-iduronidase)
- PPARG (peroxisome proliferator activated receptor gamma)
- BMP15 (bone morphogenetic protein 15)
- BBS5 (Bardet-Biedl syndrome 5)
- LRPPRC (leucine rich pentatricopeptide repeat containing)
- MMP2 (matrix metallopeptidase 2)
- HDAC8 (histone deacetylase 8)
- CEP290 (centrosomal protein 290)
- BBS7 (Bardet-Biedl syndrome 7)
- TTC8 (tetratricopeptide repeat domain 8)
- TBX15 (T-box transcription factor 15)
- AGPAT2 (1-acylglycerol-3-phosphate O-acyltransferase 2)
- ADAMTS2 (ADAM metallopeptidase with thrombospondin type 1 motif 2)
- WNT4 (Wnt family member 4)
- H6PD (hexose-6-phosphate dehydrogenase/glucose 1-dehydrogenase)
- ASXL1 (ASXL transcriptional regulator 1)
- NOTCH2 (notch receptor 2)
- FLNA (filamin A)
- NIPBL (NIPBL cohesin loading factor)
- SRCAP (Snf2 related CREBBP activator protein)
- HSPG2 (heparan sulfate proteoglycan 2)
- TRIM32 (tripartite motif containing 32)
- LZTFL1 (leucine zipper transcription factor like 1)
- GUSB (glucuronidase beta)
- CCBE1 (collagen and calcium binding EGF domains 1)
- NAGLU (N-acetyl-alpha-glucosaminidase)
- HGSNAT (heparan-alpha-glucosaminide N-acetyltransferase)
- ARL6 (ARF like GTPase 6)
- GNS (glucosamine (N-acetyl)-6-sulfatase)
- SMC3 (structural maintenance of chromosomes 3)
- SMARCA4 (SWI/SNF related BAF chromatin remodeling complex subunit ATPase 4)
- PAPSS2 (3'-phosphoadenosine 5'-phosphosulfate synthase 2)
- ARSB (arylsulfatase B)
- SMARCB1 (SWI/SNF related BAF chromatin remodeling complex subunit B1)
- BBS12 (Bardet-Biedl syndrome 12)
- GNE (glucosamine (UDP-N-acetyl)-2-epimerase/N-acetylmannosamine kinase)
- BBS10 (Bardet-Biedl syndrome 10)
- BSCL2 (BSCL2 lipid droplet biogenesis associated, seipin)
- PRKAR1A (protein kinase cAMP-dependent type I regulatory subunit alpha)
- AIP (AHR interacting HSP90 co-chaperone)
- MGAT2 (alpha-1,6-mannosyl-glycoprotein 2-beta-N-acetylglucosaminyltransferase)
- FGFR2 (fibroblast growth factor receptor 2)
- KDM6A (lysine demethylase 6A)
- BBS1 (Bardet-Biedl syndrome 1)
- WDR81 (WD repeat domain 81)
- UBE2A (ubiquitin conjugating enzyme E2 A)
- TBC1D20 (TBC1 domain family member 20)
- BBS2 (Bardet-Biedl syndrome 2)
- MKKS (MKKS centrosomal shuttling protein)
- CREBBP (CREB binding lysine acetyltransferase)
- KMT2D (lysine methyltransferase 2D)
- CAVIN1 (caveolae associated protein 1)
- ARX (aristaless related homeobox)
- BBS9 (Bardet-Biedl syndrome 9)
- IFT27 (intraflagellar transport 27)
- PPP1R3A (protein phosphatase 1 regulatory subunit 3A)

Link: http://compbio.charite.de/hpoweb/showterm?id=HP:0001007
